Organism: Mus musculus
Source: Mouse Genome Informatics, Mammalian Phenotype annotations of single-gene genotypes

Genes whose perturbation gives this phenotype (5):
- Btbd7 (BTB domain containing 7): Btbd7<tm1.1Kmy>/Btbd7<tm1.1Kmy> PMID:28506999
- Fgf10 (fibroblast growth factor 10): Fgf10<tm1Wss>/Fgf10<+> PMID:26321752
- Nfib (nuclear factor I/B): Nfib<tm1Rmg>/Nfib<tm1Rmg> PMID:25403566
- Six1 (sine oculis-related homeobox 1): Six1<tm1Kwk>/Six1<tm1Kwk> PMID:19371398
- Twsg1 (twisted gastrulation BMP signaling modulator 1): Twsg1<tm1.1Mboc>/Twsg1<tm1.1Mboc> PMID:16289463

Further genes annotated to more specific terms (2):
- Egfr (epidermal growth factor receptor)
- Mmp14 (matrix metallopeptidase 14 (membrane-inserted))

Phenotype: abnormal submandibular gland development
aberrant formation or incomplete differentiation of either of the paired compound tubuloalveolar (aka tubuloacinar) major salivary glands composed of both serous and mucous secretory cells and situated beneath the mandible; in mice, submandibular gland development initiates as a thickening of the oral epithelium; around E12 an initial (single) epithelial bud on a stalk grows into a condensing neural crest-derived mesenchyme; clefts in the epithelium result in 3-5 epithelial buds at E13.5, and branching morphogenesis occurs with continued proliferation, successive rounds of cleft formation, duct elongation, and duct lumen formation, so that by E14 the gland is highly branched (multi-lobed); functional differentiation, with the appearance of proacinar cells and secretory products begins after E15 and continues to birth; acinar differentiation continues postnatally with final differentiation of the granular convoluted tubules at puberty
Identifier: MP:0013541
Synonyms: abnormal maxillary gland development; abnormal submaxillary gland development
Parent terms: is a abnormal submandibular gland morphology
Child terms with annotated genes: abnormal submandibular gland branching morphogenesis (3)
